Organism: Canis lupus familiaris
Source: Gene Ontology annotations
Aspect: cellular component
Evidence codes: IEA electronic annotation

Genes annotated directly (2):
- AHR: is active in, IEA
- ARNT: is active in, IEA

GO term: nuclear aryl hydrocarbon receptor complex
An aryl hydrocarbon receptor (AhR) complex found in the nucleus; ; consists of ligand-bound AhR and the aryl hydrocarbon receptor nuclear translocator (ARNT).
Identifier: GO:0034753
Synonyms: nuclear AhR complex; nuclear AHRC
Parent terms: is a aryl hydrocarbon receptor complex; is a nuclear protein-containing complex
